ARHGEF39 (Homo sapiens): relations recorded in curated interaction databases

ARHGEF39 interacts with AASS (BioGRID) [PMID 33961781]; ACAA1 (BioGRID) [PMID 33961781]; ANKFY1 (BioGRID) [PMID 32203420]; ANP32A (IntAct/BioGRID) [PMID 32203420]; ARHGEF10 (IntAct/BioGRID) [PMID 32203420]; ATF2 (BIND) [PMID 15546613]; BCR (IntAct/BioGRID) [PMID 32203420]; BOLA2 (BioGRID) [PMID 32203420]; BOLA2B (BioGRID) [PMID 32203420]; BRD7 (BioGRID) [PMID 30940648]; CACNG5 (IntAct/BioGRID) [PMID 28514442, 33961781]; CALCOCO2 (IntAct/BioGRID) [PMID 21516116, 25416956, 31515488]; CAMK2A (BioGRID) [PMID 33961781]; CKMT1A (BioGRID) [PMID 32203420]; CKMT1B (BioGRID) [PMID 32203420]; CSDE1 (IntAct/BioGRID) [PMID 32203420]; CSTA (IntAct/BioGRID) [PMID 32203420]; CTH (BioGRID) [PMID 33961781]; DDB1 (IntAct/BioGRID) [PMID 32203420]; DVL2 (IntAct/BioGRID/HPRD) [PMID 16189514]; E2F1 (BIND) [PMID 11799067]; E2F4 (BIND) [PMID 11799067, 15525513, 15782160]; FARSA (BioGRID) [PMID 32203420]; FTL (BioGRID) [PMID 33961781]; FUBP1 (IntAct/BioGRID) [PMID 32203420].
ARHGEF39 interacts with HEATR1 (IntAct/BioGRID) [PMID 32203420]; HNF4A (BIND) [PMID 14988562]; HNRNPF (BioGRID) [PMID 33961781]; HNRNPH1 (BioGRID) [PMID 33961781]; HNRNPH2 (BioGRID) [PMID 33961781]; IMPDH1 (IntAct/BioGRID) [PMID 28514442, 33961781]; JUN (BIND) [PMID 15546613]; KCTD12 (BioGRID) [PMID 33961781]; KPNA2 (BioGRID) [PMID 32203420]; LBR (BioGRID) [PMID 32203420]; MECP2 (BIND) [PMID 14633992]; NCOR1 (BIND) [PMID 15729358]; NCOR2 (BIND) [PMID 15729358]; NME2 (BioGRID) [PMID 33961781]; NSRP1 (BioGRID) [PMID 32203420]; NUP93 (IntAct/BioGRID) [PMID 32203420]; PA2G4 (BioGRID) [PMID 32203420]; PEX13 (BioGRID) [PMID 33961781]; PFDN1 (IntAct/BioGRID) [PMID 32203420]; PFDN6 (IntAct/BioGRID) [PMID 32203420]; PIAS2 (BIND) [PMID 15580267]; PIPSL (BioGRID) [PMID 33961781]; POLR2A (BIND) [PMID 15899964]; PPM1G (BioGRID) [PMID 32203420]; PRDX4 (BioGRID) [PMID 32203420].
ARHGEF39 interacts with PSMD14 (BioGRID) [PMID 30745168]; PTGES3 (BioGRID) [PMID 33961781]; RANGAP1 (BioGRID) [PMID 32203420]; RBL2 (BIND) [PMID 15525513]; RBPMS (IntAct/BioGRID/HPRD) [PMID 16189514]; SEC16A (IntAct/BioGRID) [PMID 32203420]; SLC31A1 (BioGRID) [PMID 33961781]; SLIRP (BioGRID) [PMID 32203420]; SNRPF (IntAct/BioGRID) [PMID 32203420]; SSB (BioGRID) [PMID 32203420]; TAF1 (BIND) [PMID 15899964]; TIFA (IntAct/BioGRID) [PMID 25416956, 31515488]; TRAF4 (IntAct/BioGRID) [PMID 32203420]; TYSND1 (BioGRID) [PMID 33961781]; XRN2 (BioGRID) [PMID 32203420]; ZNF703 (BioGRID) [PMID 33961781]; ZNRD2 (IntAct/BioGRID) [PMID 28514442, 33961781]; ZYX (BioGRID) [PMID 32203420].